# pm1VL

Organism: Caenorhabditis elegans
Source: Alliance of Genome Resources curated wild-type expression

Pharyngeal muscle cell

Genes expressed here (1):
- nlp-3 (Neuropeptide-Like Protein): (Nematoda Life Stage, in situ reporter) PMID:11717458

Identifier: WBbt:0004334
Parent terms: is a pm1 precursor
